microRNA set: MBD3
Species: Homo sapiens
Database: miEAA, TransmiR Transcription factors precursor

microRNAs (812):
hsa-mir-3134, hsa-mir-193a, hsa-mir-6505, hsa-mir-6772, hsa-mir-3662, hsa-mir-6752, hsa-mir-4654, hsa-mir-128-1, hsa-mir-1291, hsa-mir-203a, hsa-mir-3176, hsa-mir-3615, hsa-mir-27b, hsa-mir-6721, hsa-mir-6778, hsa-mir-8072, hsa-mir-3183, hsa-mir-1825, hsa-mir-6757, hsa-mir-1293, hsa-mir-1343, hsa-mir-6729, hsa-mir-6789, hsa-mir-6864, hsa-mir-5000,
hsa-mir-6887, hsa-mir-8073, hsa-mir-941-4, hsa-mir-2278, hsa-mir-1286, hsa-mir-10395, hsa-mir-1537, hsa-mir-548bb, hsa-mir-1289-1, hsa-mir-3200, hsa-mir-6836, hsa-mir-6807, hsa-mir-6875, hsa-mir-6783, hsa-mir-335, hsa-mir-4786, hsa-mir-4646, hsa-mir-576, hsa-mir-6826, hsa-mir-3188, hsa-mir-4729, hsa-mir-4292, hsa-mir-3064, hsa-mir-1181, hsa-mir-586,
hsa-mir-4701, hsa-mir-4645, hsa-mir-4673, hsa-mir-4637, hsa-mir-7705, hsa-mir-25, hsa-mir-3688-2, hsa-mir-4511, hsa-mir-6868, hsa-mir-4678, hsa-mir-4760, hsa-mir-200b, hsa-mir-6803, hsa-mir-548at, hsa-mir-4728, hsa-mir-1248, hsa-mir-548t, hsa-mir-4519, hsa-mir-1292, hsa-mir-1249, hsa-mir-642a, hsa-mir-3939, hsa-mir-6810, hsa-mir-941-5, hsa-mir-4653,
hsa-mir-548c, hsa-mir-1255a, hsa-mir-765, hsa-mir-562, hsa-mir-4451, hsa-mir-640, hsa-mir-6753, hsa-mir-1914, hsa-mir-943, hsa-mir-3191, hsa-mir-4474, hsa-mir-6798, hsa-mir-423, hsa-mir-4730, hsa-mir-3198-1, hsa-mir-362, hsa-mir-4800, hsa-mir-1206, hsa-mir-548s, hsa-mir-556, hsa-mir-1227, hsa-mir-4473, hsa-mir-3978, hsa-mir-6717, hsa-mir-6879,
hsa-mir-10397, hsa-mir-3184, hsa-mir-1304, hsa-mir-4735, hsa-mir-550a-3, hsa-mir-6832, hsa-mir-4716, hsa-mir-648, hsa-mir-4449, hsa-mir-146b, hsa-mir-4765, hsa-mir-4767, hsa-mir-6834, hsa-mir-7113, hsa-mir-8055, hsa-mir-33a, hsa-mir-1301, hsa-mir-3611, hsa-mir-210, hsa-mir-3942, hsa-mir-6501, hsa-mir-652, hsa-mir-1302-3, hsa-mir-544b, hsa-mir-6855,
hsa-mir-664a, hsa-mir-6874, hsa-mir-141, hsa-mir-2116, hsa-mir-4690, hsa-mir-365b, hsa-mir-4757, hsa-mir-449c, hsa-mir-4263, hsa-mir-554, hsa-mir-7-1, hsa-mir-4695, hsa-mir-6739, hsa-mir-3140, hsa-mir-26a-2, hsa-mir-4674, hsa-mir-6133, hsa-mir-550a-2, hsa-mir-6812, hsa-mir-320b-2, hsa-mir-7974, hsa-mir-12120, hsa-mir-3170, hsa-mir-10392, hsa-mir-4707,
hsa-mir-103a-2, hsa-mir-8086, hsa-mir-6794, hsa-mir-4685, hsa-mir-3651, hsa-mir-4667, hsa-mir-769, hsa-mir-6815, hsa-mir-4687, hsa-mir-2909, hsa-mir-1180, hsa-mir-339, hsa-mir-1294, hsa-mir-6775, hsa-mir-3166, hsa-mir-568, hsa-mir-1207, hsa-mir-7150, hsa-mir-8075, hsa-mir-6799, hsa-mir-6845, hsa-mir-5091, hsa-mir-1976, hsa-mir-4744, hsa-mir-499a,
hsa-mir-3661, hsa-mir-6733, hsa-mir-6797, hsa-mir-941-3, hsa-mir-6787, hsa-mir-4485, hsa-mir-559, hsa-mir-3165, hsa-mir-4680, hsa-mir-4766, hsa-mir-6822, hsa-mir-12135, hsa-mir-4326, hsa-mir-2861, hsa-mir-6880, hsa-mir-1843, hsa-mir-942, hsa-mir-501, hsa-mir-4668, hsa-mir-1252, hsa-mir-6846, hsa-mir-6802, hsa-mir-660, hsa-mir-1302-10, hsa-mir-4754,
hsa-mir-4329, hsa-mir-7110, hsa-mir-12132, hsa-mir-548j, hsa-mir-3146, hsa-mir-555, hsa-mir-6512, hsa-mir-6816, hsa-mir-6817, hsa-mir-1204, hsa-mir-6843, hsa-mir-6767, hsa-mir-3650, hsa-mir-3120, hsa-mir-1287, hsa-mir-6895, hsa-mir-183, hsa-mir-3648-2, hsa-mir-4774, hsa-mir-718, hsa-mir-3926-1, hsa-mir-8057, hsa-mir-4633, hsa-mir-186, hsa-mir-6881,
hsa-mir-6856, hsa-mir-4515, hsa-mir-4642, hsa-mir-200a, hsa-mir-6885, hsa-mir-6070, hsa-mir-345, hsa-mir-4775, hsa-mir-3162, hsa-mir-582, hsa-mir-4651, hsa-mir-4715, hsa-mir-603, hsa-mir-762, hsa-mir-627, hsa-mir-6884, hsa-let-7c, hsa-mir-4435-2, hsa-mir-3610, hsa-mir-5696, hsa-mir-3199-2, hsa-mir-3133, hsa-mir-24-1, hsa-mir-3908, hsa-mir-6750,
hsa-mir-2110, hsa-mir-3164, hsa-mir-6795, hsa-mir-4308, hsa-mir-4658, hsa-mir-1303, hsa-mir-4517, hsa-mir-711, hsa-mir-664b, hsa-mir-2682, hsa-mir-3655, hsa-mir-7109, hsa-mir-6124, hsa-mir-3126, hsa-mir-7106, hsa-mir-449b, hsa-mir-6838, hsa-mir-6726, hsa-mir-4999, hsa-mir-3922, hsa-mir-635, hsa-mir-644a, hsa-mir-632, hsa-mir-4254, hsa-mir-3182,
hsa-mir-3130-2, hsa-mir-4422, hsa-mir-4306, hsa-mir-6727, hsa-mir-3163, hsa-mir-548aw, hsa-mir-6770-1, hsa-mir-4681, hsa-mir-6859-3, hsa-mir-3941, hsa-mir-6769a, hsa-mir-4635, hsa-mir-198, hsa-mir-6869, hsa-mir-6780b, hsa-mir-4295, hsa-mir-139, hsa-mir-5047, hsa-mir-937, hsa-mir-3177, hsa-mir-6853, hsa-mir-5088, hsa-mir-8058, hsa-mir-4636, hsa-mir-4480,
hsa-mir-3157, hsa-mir-7851, hsa-mir-1226, hsa-mir-4769, hsa-mir-564, hsa-mir-6893, hsa-mir-575, hsa-mir-609, hsa-mir-340, hsa-mir-4741, hsa-mir-598, hsa-mir-548av, hsa-mir-4479, hsa-mir-301b, hsa-mir-1184-1, hsa-mir-378a, hsa-mir-6827, hsa-mir-6759, hsa-mir-593, hsa-mir-6844, hsa-mir-4267, hsa-mir-4706, hsa-mir-604, hsa-mir-5194, hsa-mir-96,
hsa-mir-6506, hsa-mir-4796, hsa-mir-6878, hsa-mir-4747, hsa-mir-658, hsa-mir-6755, hsa-mir-4700, hsa-mir-6762, hsa-mir-3178, hsa-mir-4315-2, hsa-mir-4434, hsa-mir-548aa-2, hsa-mir-7108, hsa-mir-6508, hsa-mir-5010, hsa-mir-6765, hsa-mir-1290, hsa-mir-9851, hsa-mir-193b, hsa-mir-1296, hsa-mir-4477b, hsa-mir-6854, hsa-mir-5581, hsa-mir-1231, hsa-mir-6514,
hsa-mir-4733, hsa-mir-2277, hsa-mir-6509, hsa-mir-4709, hsa-mir-12114, hsa-mir-4641, hsa-mir-1262, hsa-mir-548ar, hsa-mir-601, hsa-mir-574, hsa-mir-10523, hsa-mir-6876, hsa-mir-6862-1, hsa-mir-1278, hsa-mir-6813, hsa-mir-12127, hsa-mir-548am, hsa-mir-548f-3, hsa-mir-6743, hsa-mir-558, hsa-mir-7114, hsa-mir-4467, hsa-mir-4672, hsa-mir-1470, hsa-mir-6740,
hsa-mir-5697, hsa-mir-5692c-2, hsa-mir-6738, hsa-mir-3136, hsa-mir-548an, hsa-mir-3658, hsa-mir-607, hsa-mir-4779, hsa-mir-4751, hsa-mir-6892, hsa-mir-3944, hsa-mir-130a, hsa-mir-592, hsa-mir-95, hsa-mir-6877, hsa-mir-5587, hsa-mir-12121, hsa-mir-5090, hsa-mir-4781, hsa-mir-548u, hsa-mir-591, hsa-mir-619, hsa-mir-6860, hsa-mir-4512, hsa-mir-3618,
hsa-mir-3129, hsa-mir-6132, hsa-mir-8066, hsa-mir-5003, hsa-mir-6882, hsa-mir-4446, hsa-mir-4727, hsa-mir-93, hsa-mir-4441, hsa-mir-4782, hsa-mir-10393, hsa-mir-10398, hsa-mir-10399, hsa-mir-922, hsa-mir-4469, hsa-mir-6779, hsa-mir-7706, hsa-mir-12122, hsa-mir-3143, hsa-mir-4793, hsa-mir-4724, hsa-mir-6089-1, hsa-mir-1233-1, hsa-mir-4771-2, hsa-mir-1302-2,
hsa-mir-5192, hsa-mir-3973, hsa-mir-12119, hsa-mir-548al, hsa-mir-6734, hsa-mir-30e, hsa-mir-4257, hsa-mir-9899, hsa-mir-3116-1, hsa-mir-148b, hsa-mir-4482, hsa-mir-484, hsa-mir-548n, hsa-mir-4534, hsa-mir-6831, hsa-mir-502, hsa-mir-3158-1, hsa-mir-6829, hsa-mir-3671, hsa-mir-320a, hsa-mir-135b, hsa-mir-219a-1, hsa-mir-188, hsa-mir-4762, hsa-mir-1225,
hsa-mir-6747, hsa-mir-1469, hsa-mir-4676, hsa-let-7g, hsa-mir-7976, hsa-mir-620, hsa-mir-4655, hsa-mir-5001, hsa-mir-4504, hsa-mir-1910, hsa-mir-532, hsa-mir-4514, hsa-mir-6894, hsa-mir-6891, hsa-mir-6511a-1, hsa-mir-550a-1, hsa-mir-10394, hsa-mir-7703, hsa-mir-3128, hsa-mir-641, hsa-mir-6859-1, hsa-mir-6781, hsa-mir-3913-1, hsa-mir-3121, hsa-mir-7107,
hsa-mir-6746, hsa-mir-6850, hsa-mir-6735, hsa-mir-1255b-2, hsa-mir-10522, hsa-mir-6873, hsa-mir-3127, hsa-mir-342, hsa-mir-6761, hsa-mir-16-1, hsa-mir-3198-2, hsa-mir-5690, hsa-mir-548au, hsa-mir-634, hsa-mir-4523, hsa-mir-4784, hsa-mir-659, hsa-mir-2467, hsa-mir-6833, hsa-mir-6751, hsa-mir-940, hsa-mir-6890, hsa-mir-4665, hsa-mir-12130, hsa-mir-6079,
hsa-mir-639, hsa-mir-6786, hsa-mir-5588, hsa-mir-12115, hsa-mir-6830, hsa-mir-1183, hsa-mir-1205, hsa-mir-6888, hsa-mir-4525, hsa-mir-3160-1, hsa-mir-8064, hsa-mir-147b, hsa-mir-3139, hsa-mir-6824, hsa-mir-6818, hsa-mir-4691, hsa-mir-626, hsa-mir-3192, hsa-mir-5787, hsa-mir-106b, hsa-mir-939, hsa-mir-671, hsa-mir-6766, hsa-mir-4657, hsa-mir-3173,
hsa-mir-1915, hsa-mir-6801, hsa-mir-1276, hsa-mir-4522, hsa-mir-5695, hsa-mir-4529, hsa-mir-181b-2, hsa-mir-5687, hsa-mir-4660, hsa-mir-6792, hsa-mir-941-1, hsa-mir-151a, hsa-mir-454, hsa-mir-3125, hsa-mir-6835, hsa-mir-4688, hsa-mir-6785, hsa-mir-6748, hsa-mir-624, hsa-mir-548e, hsa-mir-200c, hsa-mir-6793, hsa-mir-6847, hsa-mir-6125, hsa-mir-126,
hsa-mir-4749, hsa-mir-7844, hsa-mir-5704, hsa-mir-6840, hsa-mir-148a, hsa-mir-6804, hsa-mir-3181, hsa-mir-548ac, hsa-mir-5004, hsa-mir-4721, hsa-mir-30c-1, hsa-mir-4640, hsa-mir-6749, hsa-mir-5006, hsa-mir-6780a, hsa-mir-101-1, hsa-mir-9-3, hsa-mir-3135a, hsa-mir-3150a, hsa-mir-625, hsa-mir-5193, hsa-mir-3678, hsa-mir-1237, hsa-mir-4664, hsa-mir-5703,
hsa-mir-330, hsa-mir-3917, hsa-mir-6716, hsa-mir-8085, hsa-mir-4489, hsa-mir-500b, hsa-mir-6800, hsa-mir-6736, hsa-mir-3936, hsa-mir-6839, hsa-mir-621, hsa-mir-6842, hsa-mir-6769b, hsa-mir-181a-2, hsa-mir-3194, hsa-mir-10400, hsa-mir-3115, hsa-mir-3654, hsa-mir-623, hsa-mir-3692, hsa-mir-6081, hsa-mir-597, hsa-mir-4427, hsa-mir-6886, hsa-mir-1271,
hsa-mir-6080, hsa-mir-6515, hsa-mir-1306, hsa-mir-4758, hsa-mir-103a-1, hsa-mir-4448, hsa-mir-12129, hsa-mir-4799, hsa-mir-500a, hsa-mir-4785, hsa-mir-548d-1, hsa-mir-6763, hsa-mir-579, hsa-mir-6862-2, hsa-mir-6745, hsa-mir-4745, hsa-mir-6857, hsa-mir-5087, hsa-mir-941-2, hsa-mir-4647, hsa-mir-4639, hsa-mir-3180-3, hsa-mir-3691, hsa-mir-26a-1, hsa-mir-4748,
hsa-mir-7704, hsa-mir-153-1, hsa-mir-6784, hsa-mir-3960, hsa-mir-6848, hsa-mir-6861, hsa-mir-1302-11, hsa-mir-647, hsa-mir-4738, hsa-mir-3620, hsa-mir-4750, hsa-mir-107, hsa-mir-378d-2, hsa-mir-1266, hsa-mir-15b, hsa-mir-548o-2, hsa-mir-643, hsa-mir-34a, hsa-mir-638, hsa-mir-101-2, hsa-mir-5585, hsa-mir-4499, hsa-mir-140, hsa-mir-5009, hsa-mir-4315-1,
hsa-mir-3138, hsa-mir-569, hsa-mir-449a, hsa-mir-3912, hsa-mir-4755, hsa-mir-6805, hsa-mir-10525, hsa-mir-4795, hsa-mir-571, hsa-mir-6511b-1, hsa-mir-1182, hsa-mir-6806, hsa-mir-6823, hsa-mir-6811, hsa-mir-590, hsa-mir-4794, hsa-mir-3677, hsa-mir-6773, hsa-mir-6737, hsa-mir-6790, hsa-mir-1268b, hsa-mir-6871, hsa-mir-3122, hsa-mir-4783, hsa-mir-3684,
hsa-mir-3180-2, hsa-mir-4659a, hsa-mir-1307, hsa-mir-589, hsa-mir-580, hsa-mir-4497, hsa-mir-1228, hsa-mir-548l, hsa-mir-149, hsa-mir-567, hsa-mir-6851, hsa-mir-6849, hsa-mir-1234, hsa-mir-1909, hsa-mir-301a, hsa-mir-16-2, hsa-mir-1178, hsa-mir-766, hsa-mir-4692, hsa-mir-6770-3, hsa-mir-548k, hsa-mir-6825, hsa-mir-6771, hsa-mir-6889, hsa-mir-548v,
hsa-mir-1270, hsa-mir-152, hsa-mir-6075, hsa-mir-3180-4, hsa-mir-938, hsa-mir-5582, hsa-mir-4761, hsa-mir-4777, hsa-mir-6754, hsa-mir-4743, hsa-mir-4322, hsa-mir-6866, hsa-mir-6837, hsa-mir-7111, hsa-mir-4453, hsa-mir-320b-1, hsa-mir-1229, hsa-mir-3609, hsa-mir-130b, hsa-mir-3155a, hsa-mir-181a-1, hsa-mir-23b, hsa-let-7i, hsa-mir-3613, hsa-mir-7856,
hsa-mir-4320, hsa-mir-6768, hsa-mir-6516, hsa-mir-616, hsa-mir-6741, hsa-mir-28, hsa-mir-7112, hsa-mir-99a, hsa-mir-3928, hsa-mir-3193, hsa-mir-4723, hsa-mir-3124, hsa-mir-6865, hsa-mir-4520-2, hsa-mir-933, hsa-mir-585, hsa-mir-3137, hsa-mir-218-2, hsa-mir-4644, hsa-mir-628, hsa-mir-1236, hsa-mir-572, hsa-mir-553, hsa-mir-32, hsa-mir-4505,
hsa-mir-10396a, hsa-mir-4722, hsa-mir-4285, hsa-mir-6719, hsa-mir-4503, hsa-mir-611, hsa-mir-3680-2, hsa-mir-8077, hsa-mir-6858, hsa-mir-3132, hsa-mir-877, hsa-mir-4440, hsa-mir-137, hsa-mir-4753, hsa-mir-4458, hsa-mir-3909, hsa-mir-10a, hsa-mir-1238, hsa-mir-6820, hsa-mir-3174, hsa-mir-4671, hsa-mir-6796, hsa-mir-4498, hsa-mir-1908, hsa-mir-4725,
hsa-mir-4638, hsa-mir-1233-2, hsa-mir-378j, hsa-mir-1302-9, hsa-mir-5706, hsa-mir-21, hsa-mir-5187, hsa-mir-4530, hsa-mir-4438, hsa-mir-2276, hsa-mir-181b-1, hsa-mir-1199, hsa-mir-185, hsa-mir-4804, hsa-mir-637, hsa-mir-581, hsa-mir-6867, hsa-mir-6084, hsa-mir-15a, hsa-mir-561, hsa-mir-761, hsa-mir-760, hsa-mir-6791, hsa-mir-608, hsa-mir-1322,
hsa-mir-9898, hsa-mir-6742, hsa-mir-5092, hsa-mir-455, hsa-mir-578, hsa-mir-1538, hsa-mir-6821, hsa-mir-6852, hsa-mir-1285-1, hsa-mir-5094, hsa-mir-3657, hsa-mir-365a
